Transcription factor: ZXDB (zinc finger X-linked duplicated B)
Species: Homo sapiens
Database: ChEA3 tissue library, lung
Content: genes co-expressed with the factor in samples of this tissue

Co-expressed genes (300):
ZXDA, MEX3C, TNKS2, ZBTB5, SLC38A1, SLC41A1, ERRFI1, RBM12, GPR75, SPTY2D1, EEIG1, PTPN9, ASB7, SACK1G, SEC24B, TXLNG, SPOCK3, KLHL15, CYFIP2, OPRPN, NGFR, ZNF335, EDARADD, UBE2G1, ERF,
GCH1, ELF4, DCAF1, KRT17P1, GOLPH3, KLF12, HPS6, SIRT1, BMAL1, POM121C, PLPP6, TP53BP2, LATS1, KRT17, ZBTB33, EXOC2, UBQLN2, MAML1, PIGCP1, PHYHIP, ATAD1, KLF5, RNF39, DUSP16, CCDC97,
EXOC8, G3BP2, PLAGL2, ZNF319, CRY1, WDR82, RSAD1, ZNF770, NPPC, DDX3X, ATRN, STT3B, FAM169A, ERMP1, STAT4, HIVEP2, ZBTB21, TTC13, ZBTB39, C6orf58, ZNF263, TESK1, IFFO2, PATL1, CALML6,
AC013264.1, SLC25A44, FAM107B, BCL11B, TOPORS, CYP26A1, KIF21A, OVGP1, ALG12, ADCK2, CDC42EP4, PRDM4, MAP2K5, ZNF236, PRNP, DEF6, RBL2, ITGB7, ELP1, SLC7A1, PJA1, ITGA4, ZNF800, ZAP70, RLF,
ATXN7, LIME1, LEMD3, RELA, SLC38A2, JAK1, CXCR4, RTL6, EZR, PIM1, KLRC4-KLRK1, NUP153, CD8B, CEBPG, PTGER2, HERPUD2, ITPKC, TNFSF8, BCLAF1, FAM53B, SLC9A6, PLCH2, TRERF1, C1orf74, SPATA2L,
CD5, CD8A, PHF8, BCL2L11, TVP23C-CDRT4, DLK2, XPC, LUZP1, CHST11, FCMR, RP11-343C2.11, SLC16A13, TOR1AIP1, ARHGEF34P, ARL4C, RASGRP1, CBLL1, PROSER1, SPSB1, ZFP36L2, GZMM, FBXL14, MYNN, SEC24C, CSTF2T,
PREP, WNT1, ZBTB1, PPP2R5C, PTPN4, COPB1, MED14, KLHL21, CCL4, GTPBP6, NDFIP2, SOCS1, PPM1B, MIS12, MUC7, S1PR4, MSL2, CCDC6, PPRC1, LCK, YRDC, ZFYVE27, DIPK1A, WAC, ZNF597,
PLAA, CBLB, ZNF281, MAP2K4, SEPHS2, OCLM, KBTBD2, TYSND1, MFHAS1, KDM5B, TNK1, RNF139, DENND1C, NIPA2, RASA2, ZSWIM6, PORCN, TATDN2P2, PRB3, SP4, FBXW11, EMB, PTPRCAP, NEMP2, ARFGEF2,
MAPK6, CD3E, STIM1, SH2D2A, PPTC7, PARP8, RP1-130H16.18, GPR174, TOB1, PIGO, DUSP5, RP11-75L1.2, GIMAP1-GIMAP5, ATXN1L, DDI2, TBC1D10C, KLRK1, WNT4, RFX7, GPR171, TRBC2, CASK, UBAP1, SLC3A2, SAMTOR,
ELOCP19, SARAF, TOMM20P2, STK17B, TNS4, ABHD17B, SURF4, PPP4R3A, IP6K1, CHIC1, MSH3, TBX21, BTG1, MID2, TRAC, ZC3HAV1, AP3M1, RNF4, USP38, SKAP1, CNNM4, PLCXD2, RNF103, PDCD4, ARID5A,
KDM6A, ARAP2, CD2, MIER3, WAPL, MINPP1, ARHGAP35, NUDT18, RASAL3, CAMK4, PTPN22, R3HCC1L, CEP120, NHERF1, BRPF1, TRAT1, AKAP8, ARF6, ZC3H12A, PRKCI, FEM1B, TMED7, APOBEC3H, FBXO34, KLRC4,
NR1D2, IRF6, UFL1, GZMH, CDR2, FLOT2, OFD1, SCML4, PYHIN1, JUND, CSNK2A2, NIBAN1, TBC1D22B, UBASH3A, FBXO30, ZFP1, KLHL12, GBF1, LEF1, GORASP2, POLG, SLC25A38, UBC, HEXIM1, AFTPH
